# axon development

Organism: Bos taurus
Source: Gene Ontology annotations
Aspect: biological process
Evidence codes: IBA biological aspect of ancestor; IEA electronic annotation; ISS sequence or structural similarity

The progression of an axon over time. Covers axonogenesis (de novo generation of an axon) and axon regeneration (regrowth), as well as processes pertaining to the progression of the axon over time (fasciculation and defasciculation).

Genes annotated directly (4):
- MGARP (mitochondria localized glutamic acid rich protein): involved in, ISS
- ZPR1 (ZPR1 zinc finger): involved in, ISS; IEA
- PLP1 (proteolipid protein 1): involved in, ISS; IBA
- SVBP (small vasohibin binding protein): involved in, ISS; IEA

Genes annotated directly: involved in, IBA (13):
ATOH7 BHLHA15 BHLHE23 NEUROD1 NEUROD2 NEUROD4 NEUROD6 NEUROG1 NEUROG2 NEUROG3 OLIG1 OLIG2 SLC25A46

Genes annotated directly: involved in, IEA (4):
CAMSAP2, GRM7, L1CAM, VASH2

Further genes annotated to more specific terms (157):
SEMA4B NRP2 MAP1S UNC5D ARK2C NFIB WNT5A MYOT CCK EFNA1 CNTN6 MAP1B DSCAM NTN1 EDN2 ACTL8 MEGF8 SLITRK5 SEMA5B TAOK2 SEMA3A SPAST CNTN1 EPHB2 PLXNA4
A0AAF6ZA83 CRTAC1 PTK7 SEMA3C ROBO3 KIFBP RAC1 CYFIP1 CNTN5 EPHA4 S100B SLITRK4 RAB8A NEO1 AFG3L2 SMO SSNA1 DCC EPHA3 PTPRO EPHB6 SEMA3E NEFL PLXNA3 FLRT3
TUBB3 ARHGEF25 SLITRK6 ADAM17 GFRA3 ROBO2 LAMB4 EPHA8 NTN5 CHN1 LOC112445824 CELSR1 RTN4RL1 APOD SMN2 CDK5 NELL2 ZDHHC17 EFNA5 EPHB1 A0A3Q1MWG2 ACTG1 SLITRK1 SEMA6D COBL
RIC1 EFNB2 CSF1R NCAM1 EFNB3 SEMA4D CELSR3 ALCAM SCN11A B4GALT6 SEMA3G ULK1 CDK5R2 RAB3A NTN3 SLITRK3 NEFH ROBO1 SEMA4A SLIT1 SPTBN4 PPP1R8 EPHA7 CNTN4 LAMB2
FNDC1 CDK5R1 GAP43 PAFAH1B1 SLIT2 TRIM46 SEMA6B SEMA5A MAP1A CDH23 PLPPR4 PALLD FOXB1 STK11 NPTN SLITRK2 ATL1 TENM3 STXBP1 LAMC3 LAMB1 PTPRJ SEMA6A IGSF9 LAMB3
PRICKLE1 ACTBL2 LAMA1 LHX9 FAT4 SEMA3B MEGF9 C5H12orf57 ARHGAP35 NTNG1 EPHB3 RTN4 DRAXIN PTPRM EPHA10 VANGL2 EDNRA LAMC1 CNTNAP1 DAG1 TENM1 POU4F2 ACTB NPTX1 USP33
EFNA3 NRP1 NTRK1 LLGL1 SEMA6C NEXN EDN1

Identifier: GO:0061564
Parent terms: is a neuron projection development
Child terms with annotated genes: axonogenesis (152); axonal fasciculation (7); axon regeneration (3)
